# DNA strand displacement

Organism: Candida parapsilosis CDC317
Source: Gene Ontology annotations
Aspect: biological process
Evidence codes: IEA electronic annotation

The rejection of the broken 3' single-strand DNA molecule that formed heteroduplex DNA with its complement in an intact duplex DNA. The Watson-Crick base pairing in the original duplex is restored. The rejected 3' single-strand DNA molecule reanneals with its original complement to reform two intact duplex molecules.

Genes annotated directly (1):
- MPH1 (3'-5' DNA helicase): acts upstream of or within, IEA

Identifier: GO:0000732
Synonyms: strand displacement
Parent terms: is a DNA metabolic process; part of DNA recombination
Child terms with annotated genes: meiotic strand displacement (1)
